Organism: Homo sapiens
Source: Alliance of Genome Resources disease annotations
Evidence codes: IAGP association of genotype and phenotype

Associated genes (1):
- SPRED1 (sprouty related EVH1 domain containing 1): implicated, IAGP

Disease: Legius syndrome
A RASopathy characterized by multiple cafe-au-lait macules and possible skin fold freckling without neurofibromas, optic gliomas, or Lisch nodules that has material basis in heterozygous mutation in the SPRED1 gene on chromosome 15q14.
Identifier: DOID:0070484
Synonyms: LGSS; neurofibromatosis type 1-like syndrome; NF1-like syndrome; NFLS; SPRED1-RELATED DISORDER
Parent terms: is a autosomal dominant disease; is a RASopathy; is a Cafe-au-Lait Spots
